Organism: Xenopus tropicalis
Source: Alliance of Genome Resources disease annotations
Evidence codes: IEA electronic annotation

Associated genes (1):
- arpc1b (actin related protein 2/3 complex subunit 1B): implicated via orthology, IEA based on ARPC1B (Hsa)

Disease: immunodeficiency 71
A combined immunodeficiency characterized by thrombocytopenia, impaired neutrophil and T-cell chemotaxis, impaired T-cell activation, and onset in infancy or early childhood of recurrent infections and inflammatory features that has material basis in homozygous or compound heterozygous mutation in the ARPC1B gene on chromosome 7q22.1.
Identifier: DOID:0112004
Synonyms: ARPC1B-RELATED CONDITION; IMD71; immunodeficiency-71 with inflammatory disease and congenital thrombocytopenia; platelet abnormalities with eosinophilia and immune-mediated inflammatory disease; PLTEID
Parent terms: is a autosomal recessive disease; is a combined immunodeficiency; is a blood platelet disease; is a Eosinophilia; is a Inflammation
